Cell type: Natural killer cell, Testis
Species: Homo sapiens
Database: CellMarker 2.0
Cell Ontology: CL:0000623
Papers: T-cell inflamed tumor microenvironment predicts favorable prognosis in primary testicular lymphoma. Haematologica 2019 (PMID 30237271)
Tissue: Testis
Condition: normal

Marker genes (8):
- GZMA (granzyme A): experiment (PMID 30237271)
- GZMB (granzyme B): experiment (PMID 30237271)
- GZMH (granzyme H): experiment (PMID 30237271)
- GZMK (granzyme K): experiment (PMID 30237271)
- GZMM (granzyme M): experiment (PMID 30237271)
- KLRB1 (killer cell lectin like receptor B1): experiment (PMID 30237271)
- KLRG1 (killer cell lectin like receptor G1): experiment (PMID 30237271)
- KLRK1 (killer cell lectin like receptor K1): experiment (PMID 30237271)
